Relations of Homo sapiens UQCRFS1 in MSigDB transcription factor motif sets, through Pathway Commons

UQCRFS1 has its expression controlled by CBFA2T2; CBFA2T3; FOXF2; FOXO4; HNF1A; LEF1; SP1; STAT3; VDR.